Organism: Homo sapiens
Source: miEAA, NPInter mature

microRNAs (226):
hsa-miR-100-3p, hsa-miR-103b, hsa-miR-105-3p, hsa-miR-106a-3p, hsa-miR-106b-3p, hsa-miR-10b-3p, hsa-miR-1183, hsa-miR-1184, hsa-miR-1208, hsa-miR-1224-3p, hsa-miR-1236-3p, hsa-miR-1246, hsa-miR-1258, hsa-miR-125b-2-3p, hsa-miR-1271-5p, hsa-miR-1276, hsa-miR-1283, hsa-miR-1284, hsa-miR-1285-3p, hsa-miR-129-1-3p, hsa-miR-129-2-3p, hsa-miR-1297, hsa-miR-1299, hsa-miR-130b-3p, hsa-miR-1324,
hsa-miR-138-2-3p, hsa-miR-139-3p, hsa-miR-141-3p, hsa-miR-144-3p, hsa-miR-146a-3p, hsa-miR-146b-3p, hsa-miR-149-3p, hsa-miR-151a-3p, hsa-miR-154-3p, hsa-miR-155-3p, hsa-miR-15b-3p, hsa-miR-16-1-3p, hsa-miR-16-2-3p, hsa-miR-17-3p, hsa-miR-182-3p, hsa-miR-186-3p, hsa-miR-187-3p, hsa-miR-188-3p, hsa-miR-191-3p, hsa-miR-194-5p, hsa-miR-195-3p, hsa-miR-196a-3p, hsa-miR-196b-3p, hsa-miR-199a-3p, hsa-miR-199b-3p,
hsa-miR-19a-3p, hsa-miR-19b-1-5p, hsa-miR-200a-3p, hsa-miR-200b-3p, hsa-miR-202-3p, hsa-miR-205-3p, hsa-miR-2053, hsa-miR-2054, hsa-miR-20a-3p, hsa-miR-20b-3p, hsa-miR-2115-3p, hsa-miR-2117, hsa-miR-212-3p, hsa-miR-222-3p, hsa-miR-224-3p, hsa-miR-2278, hsa-miR-24-2-5p, hsa-miR-25-3p, hsa-miR-26a-2-3p, hsa-miR-26b-3p, hsa-miR-297, hsa-miR-298, hsa-miR-299-3p, hsa-miR-302b-3p, hsa-miR-302c-3p,
hsa-miR-302d-3p, hsa-miR-302f, hsa-miR-3065-3p, hsa-miR-3121-3p, hsa-miR-3123, hsa-miR-3128, hsa-miR-3130-3p, hsa-miR-3133, hsa-miR-3145-3p, hsa-miR-3152-3p, hsa-miR-3156-5p, hsa-miR-3163, hsa-miR-3165, hsa-miR-3168, hsa-miR-3180-3p, hsa-miR-3183, hsa-miR-3188, hsa-miR-3190-5p, hsa-miR-32-3p, hsa-miR-320a-3p, hsa-miR-320b, hsa-miR-320c, hsa-miR-320d, hsa-miR-323a-3p, hsa-miR-335-3p,
hsa-miR-338-3p, hsa-miR-33a-3p, hsa-miR-34c-3p, hsa-miR-363-3p, hsa-miR-367-3p, hsa-miR-374a-3p, hsa-miR-375-3p, hsa-miR-376c-3p, hsa-miR-378a-3p, hsa-miR-378b, hsa-miR-378c, hsa-miR-379-3p, hsa-miR-380-3p, hsa-miR-383-5p, hsa-miR-384, hsa-miR-409-3p, hsa-miR-411-3p, hsa-miR-422a, hsa-miR-4253, hsa-miR-4255, hsa-miR-4261, hsa-miR-4269, hsa-miR-4273, hsa-miR-4275, hsa-miR-4276,
hsa-miR-4282, hsa-miR-4289, hsa-miR-4291, hsa-miR-4311, hsa-miR-449b-3p, hsa-miR-450b-3p, hsa-miR-452-3p, hsa-miR-466, hsa-miR-483-3p, hsa-miR-485-3p, hsa-miR-488-3p, hsa-miR-491-3p, hsa-miR-493-3p, hsa-miR-496, hsa-miR-497-3p, hsa-miR-500a-3p, hsa-miR-501-3p, hsa-miR-502-3p, hsa-miR-508-3p, hsa-miR-509-3-5p, hsa-miR-509-3p, hsa-miR-513a-3p, hsa-miR-513b-5p, hsa-miR-513c-5p, hsa-miR-514b-3p,
hsa-miR-515-3p, hsa-miR-516a-3p, hsa-miR-516b-3p, hsa-miR-518a-3p, hsa-miR-518c-3p, hsa-miR-519d-3p, hsa-miR-520d-3p, hsa-miR-520g-3p, hsa-miR-520h, hsa-miR-524-3p, hsa-miR-526b-3p, hsa-miR-527, hsa-miR-541-3p, hsa-miR-544a, hsa-miR-545-3p, hsa-miR-548a-5p, hsa-miR-548b-3p, hsa-miR-548c-3p, hsa-miR-548d-3p, hsa-miR-548h-5p, hsa-miR-548i, hsa-miR-548j-5p, hsa-miR-548l, hsa-miR-548m, hsa-miR-548n,
hsa-miR-548p, hsa-miR-548t-5p, hsa-miR-548w, hsa-miR-549a-3p, hsa-miR-552-3p, hsa-miR-553, hsa-miR-559, hsa-miR-561-3p, hsa-miR-567, hsa-miR-569, hsa-miR-570-3p, hsa-miR-573, hsa-miR-577, hsa-miR-579-3p, hsa-miR-581, hsa-miR-582-3p, hsa-miR-583, hsa-miR-589-3p, hsa-miR-590-3p, hsa-miR-599, hsa-miR-606, hsa-miR-612, hsa-miR-623, hsa-miR-626, hsa-miR-630,
hsa-miR-633, hsa-miR-640, hsa-miR-646, hsa-miR-654-3p, hsa-miR-655-3p, hsa-miR-656-3p, hsa-miR-664a-3p, hsa-miR-665, hsa-miR-671-3p, hsa-miR-6835-3p, hsa-miR-7-1-3p, hsa-miR-7-2-3p, hsa-miR-759, hsa-miR-770-5p, hsa-miR-802, hsa-miR-875-3p, hsa-miR-876-3p, hsa-miR-877-3p, hsa-miR-885-3p, hsa-miR-892a, hsa-miR-9-3p, hsa-miR-92a-1-5p, hsa-miR-92a-2-5p, hsa-miR-92b-3p, hsa-miR-93-3p,
hsa-miR-96-3p

microRNA set: GPM6B
